Organism: Homo sapiens
Source: miEAA, NPInter mature

microRNAs (2):
- hsa-miR-103a-2-5p
- hsa-miR-324-3p

microRNA set: NONHSAG051650
